microRNA set: CTC-462L7.1
Species: Homo sapiens
Database: miEAA, NPInter mature

microRNAs (9):
- hsa-miR-106a-3p
- hsa-miR-145-3p
- hsa-miR-149-3p
- hsa-miR-28-3p
- hsa-miR-3064-3p
- hsa-miR-3139
- hsa-miR-5195-3p
- hsa-miR-6504-3p
- hsa-miR-708-3p
